9430015G10Rik
Mus musculus, miEAA, NPInter mature

microRNAs (3):
- mmu-miR-1224-5p
- mmu-miR-431-5p
- mmu-miR-668-3p
